PPARD 23208498 ChIP-Seq MDA-MB-231 Human
Homo sapiens, Enrichr library ChEA 2022

Study: PMID:23208498
Set type: target genes near binding peaks of a transcription factor in ChIP experiments
Resource: https://maayanlab.cloud/chea3/

Genes (357):
MRPL35 RASA3 PREX1 PPRC1 MMD POLR3GL IPO11 CUL2 HECTD1 RNASEH2C LAMB4 MAGI2 SIRT5 XTBD1 MYBL2 TMEM135 OXSR1 DYNLT1 RPS16 NACA2 PLA2R1 ATP6V1H CCKAR KLC1 HADHA
COX4I1 EIF3D PLLP GNA13 RALGPS2 RBM47 KIAA1671 TGFA PTPN1 SMURF1 SPC25 SRP9 TMEM70 DCP1A KLHDC9 MED12L VCAM1 ANGPTL4 AUH TRIM8 LIG1 GNPDA1 ADORA2B IL1RAP TBC1D8
PGM1 RGS19 CLIP2 AP2A1 DDB2 KCNE1 DTWD1 CDH2 DRAM2 CREB3L3 PGF KLF11 DOCK4 AGPAT4 LPCAT3 LIMD1 PSAP DNAJC19 DIMT1 TCHP MYO18A MRPL46 SH2B3 FBXO47 PLEKHG6
FSCN2 ISCA1 CWF19L2 SOX8 ETFA MID1 ZNF444 CPA2 BRIP1 DHCR7 ARB2A RNF10 CPT1A KLHL25 SLC7A10 SLC25A20 SCYL1 KAT6B COX7C SRP68 GNAQ CAPZA2 PI4KB IFT43 BMP5
FOXL1 ZNF367 CDK5R1 OR13D1 LEO1 MRFAP1 CRYGN PRCP CYP26B1 EFR3A SLC25A33 SLC38A4 SRPK1 MLYCD HMGCS2 CCL22 IRS1 SERP2 TMBIM1 CYB5D2 ASAP1 PDE10A TMEM186 ATP9A TTC19
PCDHGC5 CPA1 NFIC CHMP4B ACSL5 RCOR1 NFYA TSKS KCNE4 PGLYRP4 TNS3 COG1 MTCH2 LMTK3 ITPR3 SPEF1 MBP CHKA CPA4 SEL1L TTI2 UBR4 ZEB1 WSB2 KCNJ11
SCN7A INPP4B TPST1 TUBD1 GAL3ST1 ACAA2 TFPT FHOD3 CEPT1 RAB11B VLDLR ZNHIT6 MFSD1 CDC16 MRFAP1L1 ACER2 DIO2 AP3S2 RGS3 DLG4 SHKBP1 KLHL38 TRIM25 NSUN6 OGFRL1
PLIN2 MELK IMMT SIAH1 CPA5 SH3RF1 SPTBN4 ABCB11 TNPO3 DYNC1I1 ELL PPP1R8 ISM1 ZNF331 ENY2 ETFDH RPS6KL1 SCN9A DDX27 KANK3 GNAT3 EYS CDKN3 WDFY2 HDGF
GALR2 FPGT-TNNI3K COQ4 FKBP15 COTL1 TCP1 HAUS6 TOM1L2 AGBL2 TP53 SLCO3A1 MRPS11 FBXO28 LXN DUS4L TXNIP MPP7 NEXN MRPL18 NUDT13 ELP3 PWP2 ESRRA SPNS3 ERP44
NUDCD1 ERN1 BIRC5 CELF5 FTL RIPK1 ACOXL NADSYN1 CBLB ITGB6 GRHL3 CCDC83 GTSF1L SSR3 SLC31A1 ZNF827 CAT CHD9 RBPJ UBE2G1 PLA2G12A VILL DNAJC10 CHCHD6 KRT18
PPARD GADD45A STXBP2 RCAN1 LASP1 FLNB GOLGA2 ALKBH8 ABCC3 RPH3AL ZNF366 PRPF31 NF1 SLC26A8 POLR3B CTNNBL1 MET PTDSS2 TNFRSF21 SLC7A6OS NEDD9 ABHD8 CDC42BPA PRMT7 POU2F2
ETFB CDK11A RBMS1 NRCAM RNF149 GADD45B IFFO2 AP2S1 TOMM7 GPR137 MAP3K4 PPP1R12B FMN1 HPGD NCOA5 CASP6 TSPAN14 INF2 MDFI RFC5 ZMYND8 BEST1 ZZEF1 KRT7 KDM4B
KLF10 REG4 FKTN PMM2 CAPZA3 RRN3 CLCN3 INVS TRMT11 MRPS25 CAMK2D CCDC117 DNAH17 HS6ST1 MEF2A GIT2 ZMAT2 ACSL3 KCNK3 FTH1 APOL1 DDA1 MGAT4B MAML2 IMPA2
DAG1 PLK4 MRPL34 INSC RETN BMP6 ST14 CYTH2 LIMCH1 MPPE1 RFX4 MYO9B STT3B PDE1A PDE4B MYO18B EXT1 MAN1A1 ANXA13 ANXA1 STAU1 SIK3 SCG2 MYH9 RNFT1
ICAM2 HADHB MYC HSDL2 PSMB6 ITGB3BP ECH1
